Set: GOBP_POSITIVE_REGULATION_OF_DNA_BIOSYNTHETIC_PROCESS
Species: Mus musculus
Database: MSigDB 2026.2.Mm, GO biological process
Description: positive regulation of DNA biosynthetic process
Exact source: GO:2000573

Members (60):
Arrb2, Atm, Atr, C3ar1, Camk2d, Ccna2, Cct2, Cct3, Cct4, Cct5, Cct6a, Cct7, Cct8, Chtf18, Chtf8, Crhr2, Ctnnb1, Cyp1b1, Ddx39b, Dkc1, Dscc1, Egf, Fbxo4, Fgf2, Fgfr4,
Gch1, Gfer, Gsk3b, Hgf, Hnrnpa1, Hnrnpd, Htr2a, Naf1, Nfatc1, Nox4, Npm1, Pak3, Parn, Pdgfb, Pdgfrb, Polg2, Pot1a, Pot1b, Prkd2, Ptger2, Ptger4, Ptges3, Ptk2b, Rfc2, Rfc3,
Rfc4, Rfc5, Smoc2, Tcp1, Terc, Tnf, Tnks, Vegfa, Wnt3a, Wrap53
